# NFKB1 (nuclear factor kappa B subunit 1) (part 2 of 3)

Organism: Homo sapiens
Source: TFLink, small-scale evidence

Targets, continued:
- ELF3: chromatin immunoprecipitation assay, inferred by curator [GTRD, TFactS_via_DoRothea, TRED, TRRUST]; PMID 12746898, 22761861, 27924024, 17202159, 29087512
- ELK1: chromatin immunoprecipitation assay, inferred by curator [GTRD, ReMap, TRED]; PMID 29126285, 27924024, 17202159
- ENG: inferred by curator [TRED]; PMID 17202159
- EPCAM: inferred by curator [TRRUST]; PMID 29087512, 11505407
- EPO: inferred by curator [TRED]; PMID 17202159
- EPX: inferred by curator [TRED]; PMID 17202159
- ERAP1: chromatin immunoprecipitation assay, inferred by curator [GTRD, ReMap, TRRUST]; PMID 29087512, 20103633, 29126285, 27924024
- ERAP2: chromatin immunoprecipitation assay, inferred by curator [GTRD, TRRUST]; PMID 20103633, 29087512, 27924024
- ETS1: chromatin immunoprecipitation assay, inferred by curator [GTRD, TRED]; PMID 27924024, 17202159
- F3: chromatin immunoprecipitation assay, inferred by curator [GTRD, KEGG_via_DoRothEA, TFactS_via_DoRothea, TRED, TRRUST]; PMID 27899662, 11157486, 19167713, 12746898, 11057875, 22761861 and 4 more
- F8: chromatin immunoprecipitation assay, inferred by curator [GTRD, ReMap, TRED, TRRUST]; PMID 29126285, 10959692, 27924024, 17202159, 29087512
- FAF1: chromatin immunoprecipitation assay, inferred by curator [GTRD, ReMap, TRRUST]; PMID 29126285, 29087512, 17046979, 27924024
- FAS: chromatin immunoprecipitation assay, inferred by curator [GTRD, ReMap, TRED, TRRUST]; PMID 29126285, 9733827, 10871852, 16784892, 7528667, 10022897 and 5 more
- FASLG: inferred by curator [IntAct_via_DoRothEA, TRRUST]; PMID 16770006, 24234451, 12655294, 10671224, 15160330, 29087512 and 1 more
- FASN: chromatin immunoprecipitation assay, inferred by curator [GTRD, ReMap, TRED, TRRUST]; PMID 29126285, 9733827, 10871852, 16784892, 7528667, 10022897 and 5 more
- FBP1: inferred by curator [TFactS_via_DoRothea, TRED, TRRUST]; PMID 11023824, 17202159, 29087512, 22761861
- FCAR: chromatin immunoprecipitation assay, inferred by curator [GTRD, TRED]; PMID 27924024, 17202159
- FCGR3A: inferred by curator [TRED]; PMID 17202159
- FCGRT: electrophoretic mobility shift assay, inferred by curator [HTRI, IntAct_via_DoRothEA]; PMID 17709515, 8289810, 22900683, 24234451
- FGF7: chromatin immunoprecipitation assay, inferred by curator [GTRD, TRRUST]; PMID 9869450, 29087512, 27924024
- FGF8: chromatin immunoprecipitation assay, inferred by curator [GTRD, ReMap, TRRUST]; PMID 16683270, 29087512, 29126285, 27924024
- FLT4: chromatin immunoprecipitation assay, inferred by curator [GTRD, TRRUST]; PMID 29087512, 19901262, 27924024
- FN1: chromatin immunoprecipitation assay, inferred by curator [ReMap, TFactS_via_DoRothea, TRED, TRRUST]; PMID 29126285, 22761861, 17202159, 10867646, 29087512, 22223884 and 1 more
- FOS: chromatin immunoprecipitation assay, inferred by curator [GTRD, ReMap, TRED]; PMID 29126285, 27924024, 17202159
- FOXO3: chromatin immunoprecipitation assay, inferred by curator [GTRD, ReMap, TRRUST]; PMID 19299143, 29087512, 29126285, 27924024
- FOXP3: inferred by curator [TRRUST]; PMID 20462637, 29087512
- FSCN1 (fascin actin-bundling protein 1): chromatin immunoprecipitation assay, inferred by curator [GTRD, IntAct_via_DoRothEA, ReMap]; PMID 29126285, 27924024, 24234451, 24527098
- FYN: chromatin immunoprecipitation assay, inferred by curator [GTRD, TRED]; PMID 27924024, 17202159
- FZR1: chromatin immunoprecipitation assay, inferred by curator [GTRD, ReMap, TRRUST]; PMID 29126285, 29087512, 20683022, 27924024
- GADD45A: chromatin immunoprecipitation assay, inferred by curator [GTRD, ReMap, TRED]; PMID 29126285, 27924024, 17202159
- GADD45G: chromatin immunoprecipitation assay, inferred by curator [GTRD, KEGG_via_DoRothEA, ReMap, TRRUST]; PMID 29126285, 27899662, 27924024, 23681230, 29087512
- GALR1: inferred by curator [TRED]; PMID 17202159
- GATA3: chromatin immunoprecipitation assay, inferred by curator [GTRD, KEGG_via_DoRothEA, ReMap, TRRUST]; PMID 19686049, 29126285, 20660789, 27899662, 27924024, 29087512
- GATD3: chromatin immunoprecipitation assay, inferred by curator [GTRD, TRRUST]; PMID 29087512, 27924024, 17876798
- GCLC: chromatin immunoprecipitation assay, inferred by curator [GTRD, TRRUST]; PMID 11233143, 29087512, 27924024
- GDNF: inferred by curator [TRED, TRRUST]; PMID 17202159, 29087512, 9729303
- GFAP: chromatin immunoprecipitation assay, inferred by curator [GTRD, TRRUST]; PMID 16516312, 20471977, 29087512, 27924024
- GKN2: inferred by curator [TRRUST]; PMID 29087512, 17595528
- GNLY: chromatin immunoprecipitation assay, inferred by curator [GTRD, TRED]; PMID 27924024, 17202159
- GRIN1: chromatin immunoprecipitation assay, inferred by curator [GTRD, TRRUST]; PMID 15950782, 29087512, 27924024
- GSK3A (glycogen synthase kinase 3 alpha): chromatin immunoprecipitation assay, inferred by curator [GTRD, ReMap, TRRUST]; PMID 11579131, 29087512, 29126285, 27924024
- GSK3B: chromatin immunoprecipitation assay, inferred by curator [GTRD, ReMap, TRRUST]; PMID 11579131, 29087512, 29126285, 27924024
- GSTP1: chromatin immunoprecipitation assay, inferred by curator [GTRD, ReMap, TRED, TRRUST]; PMID 29126285, 15013838, 27924024, 17202159, 29087512
- HAX1: chromatin immunoprecipitation assay, inferred by curator [GTRD, ReMap, TRRUST]; PMID 27924024, 29087512, 29126285, 19679660
- HBEGF: inferred by curator [TRRUST]; PMID 22641673, 29087512
- HDAC1: chromatin immunoprecipitation assay, inferred by curator [GTRD, ReMap, TRRUST]; PMID 29087512, 29126285, 27924024, 23027620
- HDAC7: chromatin immunoprecipitation assay, inferred by curator [GTRD, ReMap, TRRUST]; PMID 29087512, 29126285, 27924024, 21243522
- HDAC9: chromatin immunoprecipitation assay, inferred by curator [GTRD, TRRUST]; PMID 29087512, 27924024, 21243522
- HES1: chromatin immunoprecipitation assay, inferred by curator [GTRD, ReMap, TRRUST]; PMID 29087512, 29126285, 27924024, 17876798
- HIF1A: chromatin immunoprecipitation assay, inferred by curator [GTRD, KEGG_via_DoRothEA, ReMap, TRRUST]; PMID 29126285, 27899662, 18498249, 27924024, 29087512
- HLA-F: chromatin immunoprecipitation assay, inferred by curator [GTRD, TRED, TRRUST]; PMID 11137213, 9725221, 27924024, 17202159, 29087512
- HMOX1: chromatin immunoprecipitation assay, inferred by curator [GTRD, TFactS_via_DoRothea, TRED, TRRUST]; PMID 8016102, 22761861, 27924024, 17202159, 29087512
- HOXA9: inferred by curator [TRRUST]; PMID 18068911, 29087512
- HPSE: inferred by curator [TRRUST]; PMID 29087512, 14558943, 17715045
- HSD11B2: chromatin immunoprecipitation assay, inferred by curator [GTRD, TRED, TRRUST]; PMID 17202159, 15659537, 29087512, 27924024
- HYAL1: chromatin immunoprecipitation assay, inferred by curator [GTRD, TRRUST]; PMID 18718911, 29087512, 27924024
- ICAM1: chromatin immunoprecipitation assay, electrophoretic mobility shift assay, inferred by curator [GTRD, HTRI, KEGG_via_DoRothEA, ReMap, TFactS_via_DoRothea, TRED, TRRUST]; PMID 22001597, 29126285, 16385502, 11463837, 27899662, 11198351 and 33 more
- ID1: inferred by curator [TRED]; PMID 17202159
- IER3: chromatin immunoprecipitation assay, inferred by curator [GTRD, HTRI, TRED, TRRUST]; PMID 12360408, 27924024, 17202159, 29087512, 22900683
- IFNA1 (interferon alpha 1): inferred by curator [TRRUST]; PMID 15331713, 29087512, 8035474
- IFNA1;IFNA13: inferred by curator [TRRUST]; PMID 29087512, 8035474
- IFNB1: inferred by curator [TRED, TRRUST]; PMID 15955070, 16125763, 12077266, 17496231, 17079305, 17202159 and 2 more
- IFNG: electrophoretic mobility shift assay, inferred by curator [HTRI, KEGG_via_DoRothEA, TRED, TRRUST]; PMID 27899662, 18690006, 17407192, 9374532, 17202159, 29087512 and 2 more
- IFNL1: inferred by curator [IntAct_via_DoRothEA]; PMID 22058416, 24234451
- IGF2BP2: chromatin immunoprecipitation assay, inferred by curator [GTRD, TRRUST]; PMID 17426251, 29087512, 27924024
- IGFBP2: inferred by curator [TRED]; PMID 17202159
- IL10 (interleukin 10): chromatin immunoprecipitation assay, inferred by curator [GTRD, ReMap, TRED, TRRUST]; PMID 29126285, 19124729, 27924024, 9310124, 17202159, 29087512
- IL12A: chromatin immunoprecipitation assay, inferred by curator [GTRD, KEGG_via_DoRothEA, ReMap, TRRUST]; PMID 29126285, 27899662, 18690006, 27924024, 29087512
- IL12B (interleukin 12B): chromatin immunoprecipitation assay, inferred by curator [GTRD, KEGG_via_DoRothEA, ORegAnno, PAZAR, ReMap, TRED, TRRUST]; PMID 29126285, 27899662, 26578589, 18690006, 10657616, 18971253 and 4 more
- IL17A: chromatin immunoprecipitation assay, inferred by curator [GTRD, TRRUST]; PMID 29087512, 27924024, 21243522
- IL17C: chromatin immunoprecipitation assay, electrophoretic mobility shift assay, inferred by curator [GTRD, HTRI, TRRUST]; PMID 29087512, 22900683, 21628458, 27924024
- IL18: chromatin immunoprecipitation assay, inferred by curator [GTRD, KEGG_via_DoRothEA, TRRUST]; PMID 10227974, 15963597, 27899662, 29087512, 27924024, 17399992
- IL1A: chromatin immunoprecipitation assay, inferred by curator [GTRD, KEGG_via_DoRothEA, TRED, TRRUST]; PMID 27899662, 27924024, 17202159, 29087512, 17612514
- IL1B: chromatin immunoprecipitation assay, inferred by curator [GTRD, KEGG_via_DoRothEA, TRED, TRRUST]; PMID 10080875, 9878621, 14960579, 27899662, 10963848, 8679226 and 10 more
- IL1R1: chromatin immunoprecipitation assay, inferred by curator [GTRD, ReMap, TRED]; PMID 29126285, 27924024, 17202159
- IL1RN: chromatin immunoprecipitation assay, inferred by curator [GTRD, TRED, TRRUST]; PMID 20032313, 17202159, 29087512, 27924024
- IL2: inferred by curator [KEGG_via_DoRothEA, ORegAnno, PAZAR, TRED, TRRUST]; PMID 7957556, 27899662, 11035116, 9737979, 8834450, 9233628 and 13 more
- IL21: inferred by curator [TRRUST]; PMID 19617351, 29087512
- IL23A: chromatin immunoprecipitation assay, inferred by curator [GTRD, KEGG_via_DoRothEA, ReMap, TRRUST]; PMID 29126285, 27899662, 17569750, 27924024, 29087512, 17707233
- IL2RA: chromatin immunoprecipitation assay, inferred by curator [GTRD, KEGG_via_DoRothEA, ReMap, TFactS_via_DoRothea, TRED, TRRUST]; PMID 8455627, 9135552, 29126285, 27899662, 11781710, 22761861 and 3 more
- IL4: inferred by curator [KEGG_via_DoRothEA, TRED, TRRUST]; PMID 17202159, 12516545, 29087512, 27899662
- IL5 (interleukin 5): chromatin immunoprecipitation assay, inferred by curator [GTRD, ReMap, TRED]; PMID 29126285, 27924024, 17202159
- IL6: chromatin immunoprecipitation assay, inferred by curator [GTRD, KEGG_via_DoRothEA, ReMap, TFactS_via_DoRothea, TRED, TRRUST]; PMID 16112536, 29126285, 27899662, 10329846, 12058956, 8752656 and 38 more
- IRF1 (interferon regulatory factor 1): chromatin immunoprecipitation assay, inferred by curator [FANTOM4_via_DoRothEA, GTRD, ReMap, TFactS_via_DoRothea, TRED, TRRUST]; PMID 15659797, 29126285, 12077266, 20211142, 22761861, 27924024 and 4 more
- IRF4: chromatin immunoprecipitation assay, inferred by curator [GTRD, ReMap, TRED, TRRUST]; PMID 29126285, 17018379, 27924024, 17202159, 29087512
- IRF7: chromatin immunoprecipitation assay, electrophoretic mobility shift assay, inferred by curator [FANTOM4_via_DoRothEA, GTRD, HTRI, TRRUST]; PMID 15265881, 20211142, 27924024, 11877397, 29087512, 16982926 and 1 more
- ITGA6: chromatin immunoprecipitation assay, inferred by curator [GTRD, TRED]; PMID 27924024, 17202159
- ITGAX (integrin subunit alpha X): chromatin immunoprecipitation assay, inferred by curator [GTRD, ReMap, TRRUST]; PMID 27924024, 29087512, 29126285, 7678251
- JAG2: chromatin immunoprecipitation assay, inferred by curator [ReMap, TRED]; PMID 29126285, 17202159
- JUNB: chromatin immunoprecipitation assay, inferred by curator [ReMap, TRED, TRRUST]; PMID 17202159, 29087512, 17018379, 29126285
- KCNH4 (potassium voltage-gated channel subfamily H member 4): chromatin immunoprecipitation assay, inferred by curator [GTRD, ReMap, TRED]; PMID 29126285, 27924024, 17202159
- KCNH8: chromatin immunoprecipitation assay, inferred by curator [ReMap, TRED]; PMID 29126285, 17202159
- KCNMA1: chromatin immunoprecipitation assay, inferred by curator [GTRD, ReMap, TRED]; PMID 29126285, 27924024, 17202159
- KDM2A: chromatin immunoprecipitation assay, inferred by curator [GTRD, ReMap, TRRUST]; PMID 20080798, 29087512, 29126285, 27924024
- KLK3: chromatin immunoprecipitation assay, inferred by curator [GTRD, TFactS_via_DoRothea, TRED, TRRUST]; PMID 11909978, 15517885, 22761861, 27924024, 17202159, 29087512
- KLKB1: chromatin immunoprecipitation assay, inferred by curator [GTRD, TRED, TRRUST]; PMID 11909978, 15517885, 27924024, 17202159, 29087512
- LCN2: chromatin immunoprecipitation assay, inferred by curator [GTRD, TRRUST]; PMID 15536164, 19707556, 24391115, 27924024, 29087512, 20220144
- LGALS1: chromatin immunoprecipitation assay, inferred by curator [GTRD, IntAct_via_DoRothEA, ReMap]; PMID 21689853, 29126285, 27924024, 24234451
- LIPE: chromatin immunoprecipitation assay, inferred by curator [GTRD, TRRUST]; PMID 17272828, 29087512, 27924024
- LPL: inferred by curator [TRRUST]; PMID 29087512, 20200316
- LTA: chromatin immunoprecipitation assay, inferred by curator [GTRD, TRED]; PMID 27924024, 17202159
- LTB: chromatin immunoprecipitation assay, inferred by curator [GTRD, TRED]; PMID 27924024, 17202159
- LTC4S: inferred by curator [TRRUST]; PMID 12574384, 29087512
- LYN (LYN proto-oncogene, Src family tyrosine kinase): chromatin immunoprecipitation assay, inferred by curator [GTRD, TRED]; PMID 27924024, 17202159
- MADCAM1: chromatin immunoprecipitation assay, inferred by curator [GTRD, ReMap, TRED, TRRUST]; PMID 29126285, 15483224, 27924024, 17202159, 29087512
- MAP3K8: chromatin immunoprecipitation assay, inferred by curator [GTRD, ReMap, TRED]; PMID 29126285, 27924024, 17202159
- MAPK14: chromatin immunoprecipitation assay, inferred by curator [GTRD, ReMap, TRED]; PMID 29126285, 27924024, 17202159
- MAT2A: chromatin immunoprecipitation assay, inferred by curator [GTRD, ReMap, TFactS_via_DoRothea, TRED, TRRUST]; PMID 29126285, 14530285, 22761861, 27924024, 17202159, 29087512
- MCL1: chromatin immunoprecipitation assay, inferred by curator [GTRD, ReMap, TRRUST]; PMID 29126285, 18223231, 27924024, 29087512, 19303700, 18761050
- MET: chromatin immunoprecipitation assay, inferred by curator [ReMap, TRED]; PMID 29126285, 17202159
- MGMT (O-6-methylguanine-DNA methyltransferase): chromatin immunoprecipitation assay, inferred by curator [GTRD, TRRUST]; PMID 29087512, 22675172, 27924024
- MICA: inferred by curator [TRED, TRRUST]; PMID 17202159, 15494508, 29087512
- MIF: chromatin immunoprecipitation assay, inferred by curator [GTRD, TRRUST]; PMID 18710704, 29087512, 27924024
- MMP1: inferred by curator [TRRUST]; PMID 11376631, 16278291, 16210649, 16385502, 29087512
- MMP13: inferred by curator [TRED, TRRUST]; PMID 17202159, 29087512, 19022820, 12734180
- MMP14: inferred by curator [TRRUST]; PMID 29087512, 19303700, 21627988
- MMP2: chromatin immunoprecipitation assay, inferred by curator [GTRD, KEGG_via_DoRothEA, TRRUST]; PMID 20352621, 27899662, 17498959, 27924024, 29087512, 19303700
- MMP3: chromatin immunoprecipitation assay, inferred by curator [GTRD, HTRI, TRED, TRRUST]; PMID 11376631, 27924024, 17202159, 29087512, 19275880, 22900683
- MMP9: chromatin immunoprecipitation assay, inferred by curator [GTRD, KEGG_via_DoRothEA, ORegAnno, ReMap, TRED, TRRUST]; PMID 17174275, 15536164, 19662350, 29126285, 18357389, 27899662 and 36 more
- MSX1: chromatin immunoprecipitation assay, inferred by curator [GTRD, ReMap, TRED]; PMID 29126285, 27924024, 17202159
- MUC17: chromatin immunoprecipitation assay, inferred by curator [ReMap, TRRUST]; PMID 29126285, 29087512, 16737958
- MUC2: inferred by curator [TRRUST]; PMID 29087512, 18176092, 12686724
- MUC5AC: inferred by curator [TRRUST]; PMID 29087512, 19841186
- MUC5B: chromatin immunoprecipitation assay, inferred by curator [GTRD, ReMap, TRRUST]; PMID 29087512, 20935193, 29126285, 27924024
- MUC6: inferred by curator [TRRUST]; PMID 29087512, 15979574
- MYB: chromatin immunoprecipitation assay, inferred by curator [GTRD, ReMap, TRED]; PMID 29126285, 27924024, 17202159
- MYC: chromatin immunoprecipitation assay, inferred by curator [FANTOM4_via_DoRothEA, GTRD, ReMap, TRED, TRRUST]; PMID 29126285, 12471115, 12783888, 12894581, 9694711, 17018379 and 14 more
- MYOD1: inferred by curator [TRED]; PMID 17202159
- NAMPT: chromatin immunoprecipitation assay, inferred by curator [GTRD, TRRUST]; PMID 27924024, 29087512, 16701870
- NANOS1: chromatin immunoprecipitation assay, inferred by curator [GTRD, ReMap, TRRUST]; PMID 29087512, 29126285, 27924024, 17081374
- NANOS2: inferred by curator [TRRUST]; PMID 19766095, 15170030, 17081374, 15350552, 16283237, 18057724 and 4 more
- NANOS3: chromatin immunoprecipitation assay, inferred by curator [GTRD, ReMap, TRRUST]; PMID 29126285, 17081374, 27924024, 29087512, 17644577
- NCAM1: chromatin immunoprecipitation assay, inferred by curator [GTRD, TRRUST]; PMID 27924024, 29087512, 19091137
- NCOR1: chromatin immunoprecipitation assay, inferred by curator [GTRD, TRRUST]; PMID 29087512, 27924024, 17876798
- NCOR2: chromatin immunoprecipitation assay, inferred by curator [GTRD, ReMap, TRRUST]; PMID 29087512, 29126285, 27924024, 17876798
- NFE2L1: chromatin immunoprecipitation assay, inferred by curator [GTRD, ReMap, TRRUST]; PMID 20587593, 29087512, 29126285, 27924024
- NFKB1: chromatin immunoprecipitation assay, electrophoretic mobility shift assay, inferred by curator [GTRD, HTRI, ReMap, TRRUST]; PMID 29126285, 19469019, 14570916, 27924024, 29087512, 22900683
- NFKBIA: chromatin immunoprecipitation assay, inferred by curator [FANTOM4_via_DoRothEA, GTRD, IntAct_via_DoRothEA, KEGG_via_DoRothEA, ReMap, TRED, TRRUST]; PMID 29126285, 20173029, 15499023, 24234451, 27899662, 18606063 and 11 more
- NFKBIZ: chromatin immunoprecipitation assay, inferred by curator [GTRD, TRRUST]; PMID 29087512, 27924024, 20220144
- NLRP2: chromatin immunoprecipitation assay, inferred by curator [GTRD, TRRUST]; PMID 18056399, 29087512, 27924024
- NOD2 (nucleotide binding oligomerization domain containing 2): chromatin immunoprecipitation assay, inferred by curator [GTRD, TRED, TRRUST]; PMID 17202159, 12671897, 29087512, 27924024
